# PBMC-L3-CD56-dim Natural Killer 4

Organism: Homo sapiens
Source: Enrichr library Azimuth 2023
Set type: marker genes of a cell type
Resource: https://azimuth.hubmapconsortium.org/

Genes (9):
SELL, GZMK, KLRF1, TCF7, KLRC1, TRDC, SPTSSB, XCL1, IL2RB
